Organism: Escherichia coli K-12
Source: Gene Ontology annotations
Aspect: cellular component
Evidence codes: IBA biological aspect of ancestor; IDA direct assay; IPI physical interaction

Genes annotated directly (4):
- sufA: part of, IPI PMID:16298366
- iscA: part of, IPI PMID:15050828
- hscB: part of, IDA PMID:18702525; IBA
- hscA: part of, IDA PMID:18986169

GO term: iron-sulfur cluster transfer complex
A protein complex capable of catalyzing the transfer of an iron-sulfur (Fe-S) cluster from one compound (donor) to another (acceptor), which may be a target protein or another Fe-S assembly complex. In humans, it consists of HSPA9, HSCB, GLRX5, ABCB7 and GFER.
Identifier: GO:1990230
Synonyms: Fe-S cluster transfer complex
Parent terms: is a transferase complex
